COL19A1 (Homo sapiens): relations recorded in MSigDB transcription factor motif sets

COL19A1 has its expression controlled by MYOD1; NHLH1; TCF3; VDR.